regulation of zinc ion transport
Pseudomonas aeruginosa PAO1, Gene Ontology annotations

Any process that modulates the frequency, rate or extent of the directed movement of zinc ions (Zn2+) into, out of or within a cell, or between cells, by means of some agent such as a transporter or pore.

Identifier: GO:0071579
Parent terms: is a regulation of metal ion transport
Regulates: regulates zinc ion transport
Aspect: biological process
Evidence codes: IMP mutant phenotype

Genes annotated directly (1):
- np20 (transcriptional regulator): involved in, IMP PMID:24086521
